Organism: Homo sapiens
Source: miEAA, NPInter precursor

microRNAs (1):
hsa-mir-210

microRNA set: hsa-miR-216a-3p
